Organism: Dictyostelium discoideum
Source: Gene Ontology annotations
Aspect: molecular function
Evidence codes: IBA biological aspect of ancestor; IEA electronic annotation; ISS sequence or structural similarity

Genes annotated directly (2):
- DDB_G0280891 (phosphatidylinositol glycan, class V): enables, IEA
- alg12: enables, ISS; IBA

Further genes annotated to more specific terms (1):
- alg2 (hypothetical protein)

GO term: alpha-1,6-mannosyltransferase activity
Catalysis of the transfer of a mannose residue to an oligosaccharide, forming an alpha-(1->6) linkage.
Identifier: GO:0000009
Synonyms: 1,6-alpha-mannosyltransferase activity
Parent terms: is a mannosyltransferase activity
Child terms with annotated genes: dol-P-Man:Man(7)GlcNAc(2)-PP-Dol alpha-1,6-mannosyltransferase activity (1); GDP-Man:Man(2)GlcNAc(2)-PP-Dol alpha-1,6-mannosyltransferase activity (1); dol-P-Man:Man(1)GlcN-acyl-PI alpha-1,6-mannosyltransferase activity (1)
